GO term: myeloid dendritic cell differentiation
Species: Sus scrofa
Database: Gene Ontology annotations
Description: The process in which a monocyte acquires the specialized features of a dendritic cell, an immunocompetent cell of the lymphoid and hemopoietic systems and skin.
Identifier: GO:0043011
Parent terms: is a myeloid dendritic cell activation; is a myeloid leukocyte differentiation; is a dendritic cell differentiation
Aspect: biological process
Evidence codes: IEA electronic annotation

Genes annotated directly: involved in, IEA (8):
BATF2, CSF2, IL4, DCSTAMP, BATF3, BATF, UBD, CAMK4
